Organism: Xenopus laevis
Source: Alliance of Genome Resources disease annotations
Evidence codes: IEA electronic annotation

Associated genes (2):
- timm50.S (translocase of inner mitochondrial membrane 50 homolog S homeolog): implicated via orthology, IEA based on TIMM50 (Hsa)
- timm50.L (translocase of inner mitochondrial membrane 50 homolog L homeolog): implicated via orthology, IEA based on TIMM50 (Hsa)

Disease: 3-methylglutaconic aciduria type 9
A 3-methylglutaconic aciduria that has material basis in homozygous mutation in the TIMM50 gene on chromosome 19q13.2.
Identifier: DOID:0070002
Synonyms: 3-methylglutaconic aciduria type IX; 3-methylglutaconic aciduria type IX, MGCA9; 3-methylglutaconic acuduria type IX, MGCA9; MGCA9; TIMM50-RELATED CONDITION
Parent terms: is a autosomal recessive disease; is a 3-methylglutaconic aciduria
